Rhodopseudomonas palustris CGA009: curated Gene Ontology annotations
Source: UniProt-GOA
Evidence codes: EXP inferred from experiment; IDA direct assay; IPI physical interaction; ISS sequence or structural similarity

geranylgeranyl diphosphate biosynthetic process (biological process, GO:0033386)
- TX73_007810 (Probable farnesyl diphosphate synthase): involved in, IDA PMID:23493556

glycerol metabolic process (biological process, GO:0006071)
- glpK (Glycerol kinase): involved in, ISS

xenobiotic metabolic process (biological process, GO:0006805)
- cyp199a2 (Cytochrome p450 CYP199A2): involved in, IDA PMID:16472768

4-methoxybenzoate monooxygenase (O-demethylating) activity (molecular function, GO:0018690)
- cyp199a2: enables, IDA PMID:16472768; enables, EXP PMID:18762195

D-glycero-beta-D-manno-heptose 1,7-bisphosphate 7-phosphatase activity (molecular function, GO:0034200)
- gmhB (D-glycero-beta-D-manno-heptose-1,7-bisphosphate 7-phosphatase): enables, EXP PMID:25848029

arsenite methyltransferase activity (molecular function, GO:0030791)
- arsM (Arsenite methyltransferase): enables, EXP PMID:16452170

geranylgeranyl diphosphate synthase activity (molecular function, GO:0004311)
- TX73_007810: enables, IDA PMID:23493556

glycerol kinase activity (molecular function, GO:0004370)
- glpK: enables, ISS

haloacetate dehalogenase activity (molecular function, GO:0018785)
- RPA1163 (Fluoroacetate dehalogenase): enables, EXP PMID:21510690

heme binding (molecular function, GO:0020037)
- cyp199a2: enables, IDA PMID:16472768

identical protein binding (molecular function, GO:0042802)
- phyB2 (histidine kinase): enables, IPI with UniProtKB:Q6N5G2 PMID:17640891; enables, IPI with UniProtKB:Q6N5G2 PMID:26095026
- MLYCD/MCD (Malonyl-CoA decarboxylase): enables, IPI with UniProtKB:Q6NCB2 PMID:23791943

iron ion binding (molecular function, GO:0005506)
- cyp199a2: enables, IDA PMID:16472768

polyphosphate kinase activity (molecular function, GO:0008976)
- RPA4569 (ADP-polyphosphate phosphotransferase): enables, EXP PMID:19001261
